Organism: Homo sapiens
Source: miEAA, miRTarBase mature

microRNAs (1):
- hsa-miR-21-5p

microRNA set: ABCD3
